microRNA set: lipid ubiquitination (GO:0120323)
Species: Homo sapiens
Database: miEAA, GO Annotations indirect mature

microRNAs (23):
hsa-miR-1-3p, hsa-miR-101-3p, hsa-miR-10a-5p, hsa-miR-127-5p, hsa-miR-1303, hsa-miR-183-3p, hsa-miR-216b-3p, hsa-miR-335-5p, hsa-miR-3928-5p, hsa-miR-423-3p, hsa-miR-4452, hsa-miR-4496, hsa-miR-4635, hsa-miR-4738-3p, hsa-miR-582-5p, hsa-miR-603, hsa-miR-6758-5p, hsa-miR-6806-3p, hsa-miR-6843-3p, hsa-miR-6848-3p, hsa-miR-6856-5p, hsa-miR-8485, hsa-miR-99b-5p
